# fatty acid peroxidase activity (GO:0047888)

Organism: Mus musculus
Source: miEAA, GO Annotations indirect mature

microRNAs (1):
mmu-miR-190a-5p
